ethanolamine kinase activity
Dictyostelium discoideum, Gene Ontology annotations

Catalysis of the reaction: ATP + ethanolamine = ADP + 2 H+ + phosphoethanolamine.

Identifier: GO:0004305
Parent terms: is a kinase activity; is a phosphotransferase activity, alcohol group as acceptor
Aspect: molecular function
Evidence codes: IBA biological aspect of ancestor; IEA electronic annotation

Genes annotated directly (2):
- etnkB (ethanolamine kinase B): enables, IEA; IBA
- etnkA (ethanolamine kinase A): enables, IEA; IBA
